Gene list: Caco2 3D downregulate
Species: Homo sapiens
Database: Enrichr library Enrichr Users Contributed Lists 2020
Set type: gene lists contributed by users
Resource: https://maayanlab.cloud/Enrichr

Genes (728):
FAM156B, BATF2, MUC20, TDP2, B3GNT6, CYP2F1, MLLT6, CYP2C9, HEPH, PRODH, MRO, APOBEC3H, DAB1, NAGS, MSR1, PPP1R3B, UGT2B28, TMEM198B, GPD1, AK8, EDA, DUOX1, UGT2B7, LENG8, TMEM176B,
MEP1A, MUC17, UGT2B17, SLC28A1, EMP3, CRYM, TMEM176A, MRPS26, SPIRE1, PAPSS2, PNPLA1, SLPI, CHST7, NEDD4, B3GNT3, DSCAML1, UNC13D, C4A, ANKZF1, CDHR5, BIRC7, TAPBP, CCDC183, GDPD3, GUSB,
DRD4, PLAC8, FAM13A, SYBU, MSLN, TNFAIP8, AOX1, WNT11, QPCT, GSN, SCARF1, CREB3L3, FLVCR1, SLC39A4, SLC1A7, PARP12, SGK2, NOL3, CDK18, BCAN, SULT1B1, ASS1, ABCA12, GRAMD1B, CELF3,
HMCN2, LPCAT2, PCK1, APLN, LGALS3, ULBP3, TUBAL3, STC2, FUT2BP, MICALL2, DUSP8, INHA, CKB, EMX1, EMP1, FABP1, ATP2B3, STC1, KCNG3, APOBEC3F, F2R, RNF19A, SLA, GLRX, GPX3,
UPK1B, C4B, HIF3A, PIGR, EGF, ANKRD9, TRIM29, COL7A1, CDKN1A, IL34, SLC15A1, VAV3, CAMK2N1, SULT1C2, SPRY1, PIWIL2, EFCAB5, PLXNA2, PFKFB1, METTL25, FADS6, LYPD6, DCST2, PTPRR, SULT1E1,
ANXA4, LDHA, ACKR3, PNISR, DQX1, GBP3, PLCH2, ASIP, SLC5A9, LTB, FSTL3, APOL2, AMOTL1, WNT10A, IL1B, GEM, P4HA2, SORBS1, RNF24, CDH17, TLR3, SLC36A1, C2CD2L, GPR20, PIK3AP1,
PARM1, MASP1, ANTXRL, TSPAN8, FCAMR, GBE1, MTTP, PCDH12, INCA1, PLAUR, CLIC5, SERPINC1, SLC5A11, TMEM178A, TMEM65, TMEM229B, CEACAM7, C3, CXCR4, LIMCH1, IFITM10, SEMA3G, FLNC, CASP4, HIVEP2,
CEACAM18, TNFRSF10B, MLXIPL, RAB11FIP5, SLC37A1, MYH7B, APOA2, POFUT4, ANO1, NAAA, ACOT11, P2RX1, SNHG7, PRDM16, SLC30A2, KLF7, ITGB4, MYO15B, ERP27, DDIT4, HIGD1A, SCIN, SH2D4B, GALNT9, AGXT2,
DCST1, PSD, NEURL1, IQSEC3, PIK3IP1, S100G, SLC11A2, CEL, TNNI2, IFI27, MST1L, TBPL2, NDNF, TNFSF15, PRSS3P2, SYT2, AASS, GDPD5, CP, MALAT1, RARRES1, NAALADL1, KCNK15, CTSS, CUBN,
LHPP, COL16A1, RARB, KCNN4, SIAE, PRR15, SERPINE1, ELF3, CCNG2, IL3RA, PPARG, ARRDC4, PSG3, NDRG1, TRIM9, SI, SLCO1A2, ENKUR, TRIM31, PSMB10, SLC30A10, ANKRD37, TBL1X, PADI2, PITPNM2,
SERPINB9, CYP2C18, SPOCD1, COL9A2, AGR3, SERPINB6, MBL2, SLC16A3, HK2, DNM1, CDHR2, TMCC1, PSG8, LPIN3, PTPRH, ST6GALNAC1, SP100, BCAS1, PRR15L, L1CAM, CD244, SLC3A1, BLCAP, CHPF, ATP6V1B1,
IFT27, CYP17A1, BGN, KRT15, APOL1, UGT2A3, GIPC2, WIPF3, EPS8L3, FABP2, ALS2CL, SERPINA12, PPP1R3G, PALM, SLC22A4, CYP2W1, CYP3A5, ANPEP, KLF10, RNF112, LGALS3BP, ATP6V1C2, PRKCQ, ZNF488, MT2A,
SAXO4, TMEM240, MXI1, EIF4A2, SLC10A2, GDF7, GLDN, PGK1, SMOC1, CEACAM6, BAIAP2L2, UNC5CL, KCNQ1, DOC2GP, ITGB6, LTBP4, RNF39, CDA, BTBD16, ADAMTS15, LRP1, FXYD3, LRP11, CLRN3, PNMA2,
EFEMP2, TUBA4A, MPDZ, KRT20, OTOF, WDR54, SPAG4, NAT1, ZFP36, ALDOB, NPNT, USH1C, AQP12B, ABI3BP, AOC3, MFNG, GNB3, BAAT, TNFSF10, KLF4, APOBEC3B, RALGDS, TMEM37, S100Z, PSG4,
GUCY2C, THSD7A, PTH1R, DUOX2, LIPA, KCND1, ITGB7, CPN2, ITLN1, BMP2, GUCA2A, TMEM207, MT1X, CGREF1, AGT, TTLL6, PDK1, NAT2, PBLD, SLC4A4, PTK6, GAL3ST4, P2RX4, TACC2, TNFRSF10A,
CCL28, PTPRB, MAF, ULBP2, PDE10A, ESYT2, LPAR5, SFXN3, SDCBP2, CST5, CDH23, MST1, LAPTM5, TRIM40, PSG7, STAB1, PTPRVP, ANKRD24, TG, NRN1, CAPN12, SLC2A1, NEAT1, HAUS7, PAG1,
PRSS1, PIK3R5, GRK5, TBL1Y, GCKR, CFAP144, SCTR, DCHS1, TSPAN32, CAPN3, LAMC2, HPN, PSG9, DUSP6, TMC7, FOS, SLC26A6, MUC4, NR1I2, SLC6A8, SLC26A2, GNG4, CYP2B6, LMF1, CEACAM5,
DST, PRSS2, TFF1, RHOU, FBXO32, DNAH8, SLC7A9, MYO7B, RNF186, CASP5, SP6, ENO2, APOBEC3G, SLC39A2, MYO1A, LCN15, RRAGD, PLEKHS1, CD3G, ALDH3B1, DMBT1, FAM13C, GDPD2, KLK1, TTBK1,
IL22RA1, USH1G, TINCR, PDZD7, PLOD2, BHLHE41, PMEPA1, CTSO, TSPAN11, ALDH1A1, HOXA13, SMPD3, PLD1, PLA2R1, EIF4E3, RPE65, AKAP7, TNNT3, TMEM151A, SERPINE2, SLC36A2, TTR, GLCE, BMX, COL6A2,
PVR, ITLN2, INSIG2, SLC51A, SETBP1, CIDEC, DAO, EGLN3, ARHGAP42, OXT, TFAP2C, ALDOC, CRYL1, IL2RG, NR1H4, TRIM21, RNF183, GPA33, B4GALNT4, PNCK, SEMA6A, SORL1, GRHL1, SLC6A4, MYH15,
KIF5A, SFI1, RBM24, C4B_2, FAM131C, ADCY4, TBX10, RIMS4, ZG16, ACE2, RGS2, DPEP1, GUCA1B, ETHE1, ULBP1, KDM3A, CHRNA2, ST8SIA6, WSB1, CALML4, CNTFR, HNF4G, TMEM150B, ANO4, TSC22D2,
TOX3, CREB3L1, IL36G, GBP2, MUC13, MYOM1, TSPAN1, MGAM, SLC5A1, CYP26A1, TM4SF20, P4HA1, HAVCR1, SSTR3, MICAL1, ACBD5, PRSS36, ENTPD2, MAFF, CA12, SSTR5, PLEKHH1, PRSS3, SHH, BNIP3,
TERT, ZNF827, ALAS2, JPH2, MYL3, LOX, RBP3, KIAA0319, TMEM141, RNF223, APOBEC3D, UNC13C, CDH4, ANXA13, RHBDL1, LZTS3, PCGF5, CLMN, GPR160, TMEM198, ARL14, ARHGAP27, SLC6A20, DUSP5, LCT,
VIPR1, ATP1B2, SLC52A3, ASPRV1, RHOF, CEACAM1, NLGN3, SLCO2A1, ETS2, CFAP144P1, ENPP3, ALOXE3, SH3PXD2A, UNC5B, ATP8B2, VSNL1, APOBEC1, GPR157, PDK3, PCDH1, LGR6, UGT2B10, CYP2C19, SLC17A4, MS4A10,
PSG6, KCNAB2, GSTM2, FAM156A, TXNIP, SEMA3B, GPRC5A, GPR35, PFKFB4, UNC93A, UGT2B15, TLDC2, AOC2, IGFBP2, PRELID2, ZFAS1, NT5E, MPZL2, PPFIA4, RETSAT, TNNT2, LGI4, SHBG, COL11A2, EFNA1,
PTPRE, TRPC6, NR1D1, DNAH1, PIGZ, CEACAM20, ITGA5, ZFYVE28, EBI3, GALNT3, LRRC66, BHLHE40, FAM162A, BIRC3, DYRK1B, TNFRSF10C, GDPD4, SRMS, AOC1, PSD2, GABRA2, PLCD3, INPP5J, GCGR, CPS1,
NCKAP5, HOTTIP, MGLL, XPNPEP2, CDH16, PSCA, ENTPD5, PSMB8, CA9, AQP12A, CYP2F2P, MPZL3, DEPDC7, UGT2B11, TFF2, EPS8, ALOX5AP, TMIGD1, PLB1, ENGASE, COL5A1, IFI27L2, SLC17A1, BNIP3L, FUT2,
MALRD1, TNFRSF10D, RAB6B, FMO5, SUSD2, TCAP, CYP2J2, COL6A1, GUCA2B, RINL, AMIGO2, CLDN16, SLC44A4, VNN1, ATP1A2, TTC39B, DHRS11, FER1L4, GLS, TNFRSF12A, ZC3H6, SCN1B, CYP27A1, KCP, PKLR,
LRRC31, SLC26A3, PDE8A, TTLL3, OPTN, ZNF274, IFI27L1, MNMIP1, PAM, TEP1, RBCK1, PSG1, MYRFL, RNASE6, SLC2A5, SRL, CHRNA4, MTMR11, FXYD5, APOA4, UGT2B4, TMEM63C, COL17A1, SACK1E, GBP1,
PXDN, PRLR, EBF4
